Organism: Bacillus subtilis 168
Source: iModulonDB, dataset modulome
Method: independent component analysis of an RNA expression compendium
Expression variance explained: 1.51%

Member genes:
- yozZ (BSU_18909): unknown
- yonO (BSU_21040): SP RNA polymerase [Function unknown]
- yonN (BSU_21050): DNA-binding protein HU 2 [Replication, recombination and repair]
- BSU_21058: hypothetical protein; phage SPbeta
- yonK (BSU_21060): unknown
- yonJ (BSU_21070): unknown [Function unknown]
- yonH (BSU_21090): unknown
- yonG (BSU_21100): unknown [Function unknown]
- yonF (BSU_21110): unknown [Function unknown]
- yonE (BSU_21120): unknown [Function unknown]
- yonD (BSU_21130): unknown [Function unknown]
- yonC (BSU_21140): unknown [Function unknown]
- yonB (BSU_21150): unknown [Function unknown]
- yonA (BSU_21160): unknown [Function unknown]
- yomZ (BSU_21170): unknown [Function unknown]
- yomY (BSU_21180): unknown
- yomX (BSU_21190): unknown [Function unknown]
- yomW (BSU_21200): unknown [Function unknown]
- yomV (BSU_21210): unknown [Function unknown]
- yomU (BSU_21220): unknown [Function unknown]
- youA (BSU_21229): unknown
- yomT (BSU_21230): unknown
- yomS (BSU_21240): unknown
- yomR (BSU_21250): unknown
- yomQ (BSU_21260): unknown
- yomP (BSU_21270): unknown
- yomO (BSU_21280): unknown [Function unknown]
- yomN (BSU_21290): unknown [Function unknown]
- yomM (BSU_21300): unknown [RNA processing and modification]
- yomK (BSU_21330): unknown
- yomJ (BSU_21340): unknown [Function unknown]
- cwlP (BSU_21350): cell wall hydrolase
- yomH (BSU_21360): unknown [Function unknown]
- yomG (BSU_21370): unknown [Function unknown]
- yomF (BSU_21380): unknown [Function unknown]
- yomE (BSU_21390): unknown
- yomD (BSU_21400): unknown [Function unknown]
- BSU_21409: hypothetical protein; phage SPbeta
- blyA (BSU_21410): N-acetylmuramoyl-L-alanine amidase [Cell wall/membrane/envelope biogenesis]
- bhlA (BSU_21420): holin-like protein [Function unknown]
- bhlB (BSU_21430): holin-like protein [Function unknown]

iModulon: YonO-1 iModulon
Regulator: YonO
Category: Prophages
Overlap with the known regulon: precision 90%, recall 90%
